Organism: Homo sapiens
Source: Enrichr library Rare Diseases GeneRIF Gene Lists
Set type: genes associated with a disease
Resource: https://www.ncbi.nlm.nih.gov/gene/about-generif

Genes (18):
- FGFR3 (fibroblast growth factor receptor 3)
- GLI3 (GLI family zinc finger 3)
- SOST (sclerostin)
- KRT74 (keratin 74)
- CBL (Cbl proto-oncogene)
- KCNJ2 (potassium inwardly rectifying channel subfamily J member 2)
- HOXD13 (homeobox D13)
- FGFR1 (fibroblast growth factor receptor 1)
- ITGA5 (integrin subunit alpha 5)
- FGFR2 (fibroblast growth factor receptor 2)
- FGF10 (fibroblast growth factor 10)
- SHH (sonic hedgehog signaling molecule)
- CACNA1C (calcium voltage-gated channel subunit alpha1 C)
- IKZF1 (IKAROS family zinc finger 1)
- LRP4 (LDL receptor related protein 4)
- CDAN1 (codanin 1)
- TWIST1 (twist family bHLH transcription factor 1)
- FGF9 (fibroblast growth factor 9)

Gene list: Syndactyly type 9
